microRNA set: GO0016209 antioxidant activity
Species: Homo sapiens
Database: miEAA, miRWalk GO mature

microRNAs (20):
hsa-let-7b-5p hsa-miR-1-3p hsa-miR-10a-5p hsa-miR-124-3p hsa-miR-125a-5p hsa-miR-125b-5p hsa-miR-129-5p hsa-miR-130b-3p hsa-miR-155-5p hsa-miR-181b-5p hsa-miR-26a-5p hsa-miR-30a-5p hsa-miR-30b-5p hsa-miR-320a-3p hsa-miR-335-5p hsa-miR-339-5p hsa-miR-615-3p hsa-miR-632 hsa-miR-744-5p hsa-miR-93-5p
